# magnesium ion transmembrane transport

Organism: Candidozyma auris
Source: Gene Ontology annotations
Aspect: biological process
Evidence codes: IEA electronic annotation

The directed movement of magnesium ion across a membrane.

Genes annotated directly (2):
- B9J08_001162: acts upstream of or within, IEA
- B9J08_002836: acts upstream of or within, IEA

Identifier: GO:1903830
Parent terms: is a magnesium ion transport; is a monoatomic cation transmembrane transport
